Mowat-Wilson syndrome
Drosophila melanogaster, Alliance of Genome Resources disease annotations

A syndrome characterized by distinctive facial features, intellectual disability, delayed development, Hirschsprung disease and has material basis in de novo heterozygous mutation in the ZEB2 gene on chromosome 2q22.

Identifier: DOID:0060485
Synonyms: Hirschsprung disease mental retardation syndrome; microcephaly, mental retardation, and distinct facial featrues, with or without Hirschprung disease; microcephaly, mental retardation, and distinct facial features, with or without Hirschsprung disease; MOWS; ZEB2-RELATED CONDITION
Parent terms: is a autosomal dominant disease; is a Hirschsprung's disease; is a intellectual disability; is a microcephaly; is a syndrome; is a Facies
Evidence codes: IEA electronic annotation

Associated genes (1):
- zfh1 (Zn finger homeodomain 1): implicated via orthology, IEA based on ZEB2 (Hsa), Zeb2 (Mmu)
